decreased platelet serotonin level
Mus musculus (genes given as human orthologs), Harmonizome dataset MPO Gene-Phenotype Associations

reduced amount in platelets of serotonin, a biochemical messenger and regulator, found in the CNS, gastrointestinal tract, and produced by platelets that mediates neurotransmission, gastrointestinal motility, hemostasis, and cardiovascular integrity (Mammalian Phenotype Ontology, MP_0004725)

Link: http://www.informatics.jax.org/searches/Phat.cgi?id=MP:0004725
Set type: phenotype
Association: gene-phenotype associations from phenotyping studies of knockout mice
Measurement: association by various assays depending on phenotype

Genes (15):
- HPS3 (HPS3 biogenesis of lysosomal organelles complex 2 subunit 1)
- AP3B1 (adaptor related protein complex 3 subunit beta 1)
- BLOC1S6 (biogenesis of lysosomal organelles complex 1 subunit 6)
- AP3D1 (adaptor related protein complex 3 subunit delta 1)
- RAB27A (RAB27A, member RAS oncogene family)
- BLOC1S4 (biogenesis of lysosomal organelles complex 1 subunit 4)
- HPS4 (HPS4 biogenesis of lysosomal organelles complex 3 subunit 2)
- HPS1 (HPS1 biogenesis of lysosomal organelles complex 3 subunit 1)
- SLC35D3 (solute carrier family 35 member D3)
- HPS5 (HPS5 biogenesis of lysosomal organelles complex 2 subunit 2)
- BLOC1S5 (biogenesis of lysosomal organelles complex 1 subunit 5)
- RAB27B (RAB27B, member RAS oncogene family)
- LYST (lysosomal trafficking regulator)
- DTNBP1 (dystrobrevin binding protein 1)
- SLC7A11 (solute carrier family 7 member 11)
